Gene set: Male infertility with teratozoospermia due to single gene mutation ORPHA:399808
Species: Homo sapiens
Database: Enrichr library Orphanet Augmented 2021
Set type: genes associated with a disease
Resource: http://www.orphadata.org/

Genes (101):
- APLP1 (amyloid beta precursor like protein 1)
- ASPNAT (aspartate N-acetyltransferase)
- B3GALNT2 (beta-1,3-N-acetylgalactosaminyltransferase 2)
- BMPR1A (bone morphogenetic protein receptor type 1A)
- CAVIN4 (caveolae associated protein 4)
- CBARP (CACN subunit beta associated regulatory protein)
- CCDC150P1 (coiled-coil domain containing 150 pseudogene 1)
- CERS1 (ceramide synthase 1)
- CHRNA3 (cholinergic receptor nicotinic alpha 3 subunit)
- CHRNA5 (cholinergic receptor nicotinic alpha 5 subunit)
- COA7 (cytochrome c oxidase assembly factor 7)
- CSPG5 (chondroitin sulfate proteoglycan 5)
- DCBLD2 (discoidin, CUB and LCCL domain containing 2)
- DFFA (DNA fragmentation factor subunit alpha)
- DPF1 (double PHD fingers 1)
- DPY19L2P3 (DPY19L2 pseudogene 3)
- DUXAP9 (double homeobox A pseudogene 9)
- E2F6 (E2F transcription factor 6)
- EFR3B (EFR3 homolog B)
- ENAH (ENAH actin regulator)
- FAM161A (FAM161 centrosomal protein A)
- FAXC (failed axon connections homolog, metaxin like GST domain containing)
- FBXO45 (F-box protein 45)
- FJX1 (four-jointed box kinase 1)
- FKBP14 (FKBP prolyl isomerase 14)
- FOXRED2 (FAD dependent oxidoreductase domain containing 2)
- GATC (glutamyl-tRNA amidotransferase subunit C)
- GJC1 (gap junction protein gamma 1)
- GPR161 (G protein-coupled receptor 161)
- GREB1L (GREB1 like retinoic acid receptor coactivator)
- GSTCD (glutathione S-transferase C-terminal domain containing)
- GTF2IRD1 (GTF2I repeat domain containing 1)
- GTF3C4 (general transcription factor IIIC subunit 4)
- HACD1 (3-hydroxyacyl-CoA dehydratase 1)
- HACD3 (3-hydroxyacyl-CoA dehydratase 3)
- HOMER1 (homer scaffold protein 1)
- HSPA4L (heat shock protein family A (Hsp70) member 4 like)
- IFT22 (intraflagellar transport 22)
- IFT81 (intraflagellar transport 81)
- IL17D (interleukin 17D)
- IL17RD (interleukin 17 receptor D)
- IPO9 (importin 9)
- IRX5 (iroquois homeobox 5)
- KBTBD6 (kelch repeat and BTB domain containing 6)
- KIAA1549 (KIAA1549)
- KNOP1 (lysine rich nucleolar protein 1)
- L2HGDH (L-2-hydroxyglutarate dehydrogenase)
- LARP6 (La ribonucleoprotein 6, translational regulator)
- LRRC49 (leucine rich repeat containing 49)
- LYRM2 (LYR motif containing 2)
- MAFA (MAF bZIP transcription factor A)
- MAPDA (N6-Methyl-AMP deaminase)
- MATCAP2 (microtubule associated tyrosine carboxypeptidase 2)
- MEIOC (meiosis specific with coiled-coil domain)
- METTL2A (methyltransferase 2A, tRNA N3-cytidine)
- METTL2B (methyltransferase 2B, tRNA N3-cytidine)
- MEX3A (mex-3 RNA binding family member A)
- MIR1915HG (MIR1915 host gene)
- MISO1 (mitochondrial inner membrane subdomain organizer 1)
- MRPL30 (mitochondrial ribosomal protein L30)
- MRPS23 (mitochondrial ribosomal protein S23)
- MYL6B (myosin light chain 6B)
- NANOS1 (nanos C2HC-type zinc finger 1)
- NGRN (neugrin, neurite outgrowth associated)
- NKAIN1 (sodium/potassium transporting ATPase interacting 1)
- NKIRAS1 (NFKB inhibitor interacting Ras like 1)
- NUCKS1 (nuclear casein kinase and cyclin dependent kinase substrate 1)
- PARD6G (par-6 family cell polarity regulator gamma)
- PLEKHH3 (pleckstrin homology, MyTH4 and FERM domain containing H3)
- POPDC3 (popeye domain cAMP effector 3)
- PPP2R3A (protein phosphatase 2 regulatory subunit B''alpha)
- PRKAA2 (protein kinase AMP-activated catalytic subunit alpha 2)
- PYGO1 (pygopus family PHD finger 1)
- RAD1 (RAD1 checkpoint DNA exonuclease)
- RASSF8 (Ras association domain family member 8)
- RCN2 (reticulocalbin 2)
- REEP2 (receptor accessory protein 2)
- RGS9BP (regulator of G protein signaling 9 binding protein)
- RPL7L1 (ribosomal protein L7 like 1)
- SCHIP1 (schwannomin interacting protein 1)
- SENP8 (SUMO peptidase family member, NEDD8 specific)
- SIX4 (SIX homeobox 4)
- SKIDA1 (SKI/DACH domain containing 1)
- SLC29A4 (solute carrier family 29 member 4)
- SMIM13 (small integral membrane protein 13)
- TLCD5 (TLC domain containing 5)
- TMEM132A (transmembrane protein 132A)
- TMEM17 (transmembrane protein 17)
- TNPO1 (transportin 1)
- TRIM45 (tripartite motif containing 45)
- TTC23 (tetratricopeptide repeat domain 23)
- TTL (tubulin tyrosine ligase)
- TYRO3 (TYRO3 protein tyrosine kinase)
- UBFD1 (ubiquitin family domain containing 1)
- UBXN2A (UBX domain protein 2A)
- USP13 (ubiquitin specific peptidase 13)
- VKORC1L1 (vitamin K epoxide reductase complex subunit 1L1)
- YWHAG (tyrosine 3-monooxygenase/tryptophan 5-monooxygenase activation protein gamma)
- ZBTB8A (zinc finger and BTB domain containing 8A)
- ZNF771 (zinc finger protein 771)
- ZNRF3 (zinc and ring finger 3)
